# MDAMB436

Organism: Homo sapiens
Source: Harmonizome dataset CCLE Cell Line Gene Expression Profiles
Set type: cell line
Association: gene-cell line associations by differential expression of gene across cell lines
Measurement: gene expression by microarray

High expression (365):
SAT2, EPS15L1, TRIP4, SOD2, GFUS, FXR2, TIGD5, NDUFS3, PFDN2, TRMT1L, CYC1, RAD23A, CARD19, PRPF3, WRAP53, ATP6AP2, ZC3H3, FAM32A, EEF1D, ATG7, MKRN2, C1R, DARS2, DDX55, CCL7,
DELEC1, VPS28, ZFP41, SQSTM1, GPS2, SPAG7, TRMT1, CH25H, PHF23, SDHC, DTWD1, PCGF1, UPB1, USP5, ZDHHC4, MFAP1, BRAT1, UBL4A, RNF146, C1QTNF4, SLC35E1, BORCS5, CHCHD4, AQP9, OXNAD1,
IPPK, C8orf33, ERCC3, BHMT2, MPDU1, EMG1, CDK20, HK1, SLC39A4, RNF216, IDH3G, TLX3, DNAJA1, CHM, VMA21, APOOL, MAEL, DNPEP, FKBP15, EFL1, FAM120AOS, WIPI2, CTC1, HSD3B7, IDH3B,
RMND5B, PUM3, NKX2-5, HRK, MRPS5, S1PR3, PELO, GFPT2, ELP5, RBSN, LOC100506834, PEX19, STX4, AUP1, RENBP, ICE2, MOGAT2, SCYL1, THUMPD3, BDKRB2, RRAGC, AGAP1, TSLIG2, PI3, AIMP2,
TIMMDC1, NDUFS5, EARS2, PRG4, AIFM1, PFAS, DVL2, CDR1, EXOSC4, TRAP1, RASA3, SCO1, NDUFA9, IRAK1, MAP3K6, C1S, DDX41, ESRRA, EIF2B3, MGC27382, RPAP1, AP5Z1, MTIF2, NOL8, GET3,
FDCSP, GORAB, YBX3, AASDH, MRPS16, UTP11, PCDHGB5, HIGD2A, RILPL1, GAS2L1, HRH1, WTAP, PARS2, ABCC9, C6orf58, ATP6V1D, PLIN4, RNF4, SHARPIN, CAPN7, CPSF1, TOMM7, PIP5K1A, NKAIN3, RSPO3,
SEC13, ARC, TCF15, MED11, TEX29, ACO1, TIMP4, AP1M1, STK32C, GTF3C4, CEP43, TFG, IRAK2, COPS7A, MRPL18, BRPF1, MECP2, PUF60, VGLL4, LOC257396, AQR, SH3PXD2B, VPS26A, NDUFAB1, EMD,
GATB, DHPS, RBAK, ZNF668, SYDE1, CTSL, TRIML1, TONSL, SYTL4, FERRY3, MAGEA4, HSF1, BRIX1, ARL8B, PPP1R8, TOE1, YRDC, NOP10, UBE2F, PRPF8, GPR3, ASB6, OPLAH, HUS1, TATDN2,
CD276, NFU1, TRMT44, PTGDS, SH3RF3, KCNQ3, AFG2B, PI4KB, TMEM165, BCAP31, GALK2, GLRX3, ARNT, PSMB7, NOP2, KRT75, ZC3H12A, PCOLCE, ZNF16, SIMC1, SF3B5, FLNA, EMC8, DYRK4, PITPNA,
CEBPB, UCK2, NDUFAF1, CYP26B1, ZNF436, PHB2, LPCAT3, NRBF2, MAF1, KTI12, LINC00460, PHPT1, TRAPPC2L, DPT, MARCO, FOXK1, RGS17, SNX9, TEAD4, TADA2B, CYP1B1-AS1, C1orf56, VAMP4, MRPL34, HAUS7,
ZNF438, C19orf53, NDUFS4, USP40, MVB12A, TP53BP1, THAP4, HEBP1, GMPPB, ADCY1, FAM3A, NDUFA8, GDF5, RHCG, CXCL3, AIFM2, PNLIPRP3, RBM23, USP9X, FAM50A, ST6GALNAC4, NDUFA13, LYSMD1, ZNF696, IGFN1,
FBXW11, TRMT11, ADCY8, TMEM126A, GLE1, NHP2, MAML1, IFT54, CA12, ISCA1, ZNF503-AS1, ZNF132, SBSN, DAGLA, HORMAD1, ZNF252P, IL36B, ZBTB49, KIAA1191, SUCLG1, LTBR, SLC25A11, LOC100506314, NSUN3, NGDN,
RACK1, SPEF2, BRI3, WDR24, AKAP3, CCN4, TULP3, C1RL, CILP2, NGEF, EMC4, CDK16, HS1BP3, PAICS, RTF1, CERS1, ITPA, NEDD8, ZNF12, ZNF7, BNIP1, PPP1R16A, OASL, CERS2, NOP58,
OAZ3, CCDC77, TRIR, TBC1D5, RUFY1, TRMT10C, TEX30, EIF1AD, TYMP, FAM20B, NDUFS2, SLC4A2, SETX, GATAD2A, MGRN1, NDUFB6, SUPV3L1, PDHA1, TRIM41, C20orf141, PDSS1, USP31, PKN3, CCT4, DCLK2,
VNN3P, PPIE, ECD, MUC12, MGMT, CSF3, ANKFY1, ATG5, TMEM126B, SPTLC1, TMTC1, FBXL18, CAND2, STK10, PRPF4

Low expression (581):
ZFYVE26 YWHAZ INAFM1 DHTKD1 SRA1 RAD51B GARIN1A GPR143 PCDH10 CYP2B7P KRT76 REG4 GAS8-AS1 RCC2 OMG DNHD1 ANKHD1 NXF5 CD300LF LOC285889 WFDC12 SCRN2 SCTR LBP LINC00051
APAF1 RIMBP2 C3orf49 GARIN2 CCDC172 ZNF626 SEMA3G SLC22A12 LOC100507654 LOC285819 C21orf91-OT1 BTBD9 OPRPN CREG2 ANKAR IL18BP SIT1 FBXL21P ARHGEF38 TLL2 BPTF NF2 MTMR1 PRAMEF12 GNRH1
STH DRP2 LILRB5 ZNF70 OR4N4 NPY5R FAM13A-AS1 PAMR1 C20orf203 PCMTD2 TMEM80 SERPINC1 FLJ32955 KLC4 TRIM58 P2RY10 COX6A2 CD160 CFAP91 LOC100505498 PTPRCAP KRTAP5-9 ATP6V0D2 WFDC8 IKZF4
RNF112 LOC100289230 IRAG2 LRRC39 USP15 SLC24A2 SLC22A7 OOSP2 LOC646214 EZHIP TMEM267 RNF212 ADAMTS19 OR5P2 DLG2 CAPNS2 HCRTR1 LOC100506431 OR2M4 OR52A1 LINC01963 CRISP1 LOC100130815 D21S2088E ATP6V1G2
MS4A15 THY1 KCNRG CCDC9 ASCL1 OR51I1 CLEC3A NR1I3 LHFPL5 SMARCC2 IFNL2 LINC00161 CFAP161 CLNK MPEG1 LHX9 TRIL SMIM5 C10orf88 PCDH17 LOC401463 GMDS PRSS37 ZNF491 ERICH6
FMO6P FAAP100 CFAP74 HEXD HSPA12B LOC100506175 IL1RAPL2 HSD3B2 RCSD1 SLC25A48 SNTN PIK3CD-AS1 H3-4 ZBTB22 VIL1 ISM2 SLC9C2 POC1B PMEL CDHR1 TAS2R8 GNMT FITM1 IFT80 TAS2R38
TSPEAR CRNN FAM9B TACR3 CEL DYNLT2B LINC00687 VGLL2 GSG1 NR1H4 FGF9 CDHR5 GLOD5 UBE2NL IFNA2 KCNK13 PSG11 CLEC4GP1 PIGZ TMEM198B TMPRSS2 LAMP5 FRMD1 LAG3 TRAV8-6
TAS2R1 LOC100505774 CDKL2 KRTAP19-3 GJB4 CLDN19 CYB561D1 OR2B3 TYMSOS NIPSNAP3A HSPB6 SLC39A5 POU5F1P3 KCNG2 PDE11A H2AC15 SHOC1 FAM30A TTLL11 OR3A3 HLA-DQB2 KCTD2 RIPOR2 RNF13 KIF5A
IL12RB1 ZMAT4 DNAH1 LOC253044 C5AR1 ITM2A LOC90246 GP6 PIK3IP1 WFDC11 SLC2A4 ADAMTSL1 CIMIP2B LRRC31 ATP10B ASGR2 KCNU1 GCSAM SLAMF9 SMARCD1 CHD6 LGALS12 KCNS1 AIFM3 IFI27L1
YWHAB TREML2 RAB5B FRAS1 TRBC2 FGFBP3 TFF3 MYT1 OR1F1 PCBP1-AS1 LOC100507391 ERG28 BRD7P3 STPG2 ODF1 ITIH4 TM4SF18 SHE CTRC APOBEC4 EBAG9 LILRA1 SERPINA9 MYF6 SYT4
LRP2BP IFNA21 COL9A1 DCAF4L2 LRRN3 LOC100506557 SNORA72 BCL2L15 LINC01558 LOC100652931 SMCO1 NDNF XCL1 NRG4 NR2C1 KANSL1 DDX5 CLTC-IT1 CSRNP3 LOC285593 SLITRK3 EPHA6 ATAD3C CIMAP1A LYZL4
CASTOR3P AFF2 TBC1D10C SPTLC2 GIMAP1 NOTUM ALDH4A1 OR1C1 RNPC3 WNT16 ASB10 GLS2 FMN1 IL2RB PKD1L1-AS1 ISX KLRF1 L3MBTL1 KPNA2 HEPACAM BTG1 TEX47 STX17 ZC3H13 OLIG3
CIRBP FAM194C RIPPLY1 GNPTAB FAM217A KCNH7 RXRB RSRP1 SPOP TYK2 HAPLN1 ACSF2 KCND1 DIP2B UCP2 TP53INP1 KRTAP4-5 ASIC1 RTL3 LOC100507403 TFDP2 TTN CSNK1G2-AS1 FBXO34 KCNAB1
AGBL5 LOC283194 PIAS1 CDK2AP2 ENGASE KRTAP2-1 RTN2 AKAIN1 ELN ENY2 CD3D HECW1 MUCL1 LOC100505716 LOC100506107 NTS CEP128 LOC340107 GZMH FRMD3 LOC727924 H3-3B RSPH4A PYDC1 XKRX
F7 MED20 RXFP1 OR10H1 ATP6V1G3 TAGLN3 LINC02907 CCNG2 ABCD2 TRDC CCDC140 LCE1B ARHGAP19-SLIT1 ARPP21 HDAC5 NDUFC2 NAT2 HADHB PI15 TERB2 HMGCR LOC100506498 RNF141 HSPB2 KIR2DS4
CCL16 HCG22 IGLV3-10 CDYL2 POLR2K KLF17 SLC25A41 LY6G5B RGS18 NT5C3A GPR62 TSHB RAMP2 BCAN LOC100506098 ASB17 C8B SLC2A9 CALCRL CD96 DCAF7 WWP1 MELTF-AS1 HNRNPA1 SLC2A5
RNF215 GPD1 CMTR1 UBR5 ASXL2 H2BC17 PLA2G1B ITGA9 ALOX12P2 ITIH3 C7orf33 ANKRD53 LINC00589 TSC22D2 TRAFD1 VARS2 PCSK2 RNPEP SERPINA5 CA6 RSBN1 SAMD3 FAM124B TRAV8-3 SLC7A7
MEI1 HYAL4 FAXDC2 PWRN2 UNC13C LRRC46 NXPH3 FMO3 KLRB1 CLDN7 MSMO1 SERP1 FLJ35816 REG1A UMODL1-AS1 EEF1AKMT3 MED13 NAT9 HLA-DQA1 DUOX1 TLK2 FER1L6-AS1 RPN1 LRRC18 KLK13
CATSPERT IGSF5 NAPSA CLECL1 ACTL6A USH1C PHF2P1 CSN1S2AP PIGR SLC30A8 TBXT CTSG C14orf180 TTLL13 EPHA7 LINC02915 RUBCN PSORS1C1 SLC35H1 CLDN17 ARMH1 VPS37D NEUROD6 ACOT8 LINC00308
TMEM143 IL22RA1 SUN2 MBD2 LOC647323 SARM1 PPM1A AMFR CPB1 FLJ37201 BIRC6 NEB USH2A CCL24 SNAI3 SH2D4B SEC24B-AS1 ART4 TBCCD1 RPRD1B SLC7A9 LOC284578 OFCC1 DCAF12L1 GYPB
LOC155060 SEC31B ARHGAP25 MOGAT1 PLA2G6 THBS4 PFKFB1 NEDD1 URI1 TMEM35A MACROD2 CEPT1 CXCR5 CACNA1E KCNN3 CCDC177 AFF1 EIF4G2 KMT2C PLPP7 GPR171 CBLN1 SHROOM4 ABHD13 CEACAM1
SLCO1C1 APOB MBTD1 DAO EIF4A2 EPCIP RFX6 OR51E1 LRRC10B PTGER3 LALBA SORT1 RGL2 FILIP1L PIRT SPATA46 PRPH2 TAS2R16 MYLK4 MMP14 CILK1 WWP2 NFATC2 PROZ GKN2
SMPDL3B FYTTD1 SEC14L1 UGT2B17 MESD RYR3 NWD2 CYP27A1 BLNK NME5 PDE5A KRTAP4-6 ZNF496 TTYH1 MINDY1 ASB15 SV2B MS4A7 IFT52 LOC729164 HYKK DIP2A RB1 UBA2 TSPAN32
MMP26 TASP1 KLHL6 OR1G1 SIGLEC17P CFAP47
